GLIS2 (Homo sapiens): relations recorded in curated interaction databases

GLIS2 interacts with ACTMAP (IntAct/BioGRID) [PMID 32296183]; ACTN3 (IntAct/BioGRID) [PMID 32296183]; AKAP9 (IntAct/BioGRID) [PMID 32296183]; AKT1 (BioGRID) [PMID 28205554]; ANKRD36B (IntAct/BioGRID) [PMID 32296183]; APC (HPRD) [PMID 17289029]; ARAF (BioGRID) [PMID 28205554]; ARID5A (IntAct/BioGRID) [PMID 32296183]; ARNT (BioGRID) [PMID 28205554]; AXIN1 (HPRD) [PMID 17289029]; BBS1 (BioGRID) [PMID 24500717]; BBS2 (BioGRID) [PMID 24500717]; BCAR1 (IntAct/BioGRID) [PMID 28808245, 32296183]; BECN1 (BioGRID) [PMID 28205554]; CBLC (BioGRID) [PMID 28205554]; CCL22 (IntAct) [PMID 33179750]; CCND1 (HPRD) [PMID 17289029]; CCND2 (BioGRID) [PMID 28205554]; CCNE1 (BioGRID) [PMID 28205554]; CD44 (BioGRID) [PMID 28205554]; CDH1 (HPRD) [PMID 17289029]; CDK4 (BioGRID) [PMID 28205554]; CDK6 (BioGRID) [PMID 28205554]; CDKN2A (BioGRID) [PMID 28205554]; CDKN2B (BioGRID) [PMID 28205554].
GLIS2 interacts with CLTCL1 (BioGRID) [PMID 33961781]; CPSF1 (IntAct/BioGRID/HPRD) [PMID 17289029]; CREM (IntAct/BioGRID) [PMID 32296183]; CRX (IntAct/BioGRID) [PMID 32296183]; CSNK2B (IntAct/BioGRID) [PMID 32296183]; CTBP1 (IntAct) [PMID 31041561]; CTBP2 (IntAct/BioGRID) [PMID 32296183]; CTNNB1 (IntAct/BioGRID/HPRD) [PMID 17289029]; CXCL3 (IntAct) [PMID 33179750]; DNAJB4 (HPRD) [PMID 17289029]; EPHA2 (BioGRID) [PMID 28205554]; ERBB2 (BioGRID) [PMID 28205554]; FAM168B (IntAct/BioGRID) [PMID 32296183]; FGFR4 (BioGRID) [PMID 28205554]; FHL2 (BioGRID) [PMID 33961781]; FOSB (IntAct/BioGRID) [PMID 32296183]; FZR1 (BioGRID) [PMID 28205554]; GLIS1 (BioGRID) [PMID 28205554]; GMNN (IntAct/BioGRID) [PMID 32296183]; GOLGA6L9 (IntAct/BioGRID) [PMID 32296183]; GOPC (BioGRID) [PMID 33961781]; GPSM1 (IntAct/BioGRID) [PMID 32296183]; GPSM2 (IntAct/BioGRID/HPRD) [PMID 17289029]; HGF (BioGRID) [PMID 28205554]; HIF1A (BioGRID) [PMID 28205554].
GLIS2 interacts with HNF4A (HPRD) [PMID 17289029]; IL12B (IntAct) [PMID 33179750]; IL15 (IntAct) [PMID 33179750]; IL20 (IntAct) [PMID 33179750]; IL23A (IntAct) [PMID 33179750]; IL3 (IntAct) [PMID 33179750]; IL31 (IntAct) [PMID 33179750]; IL33 (IntAct) [PMID 33179750]; KRTAP19-3 (IntAct/BioGRID) [PMID 32296183]; KRTAP19-5 (IntAct/BioGRID) [PMID 32296183]; KRTAP19-7 (IntAct/BioGRID) [PMID 32296183]; KRTAP6-1 (IntAct/BioGRID) [PMID 32296183]; KRTAP6-2 (IntAct/BioGRID) [PMID 32296183]; KRTAP8-1 (IntAct/BioGRID) [PMID 32296183]; LATS2 (BioGRID) [PMID 28205554]; MAP2K3 (BioGRID) [PMID 28205554]; MAP2K5 (BioGRID) [PMID 28205554]; MAP2K6 (BioGRID) [PMID 28205554]; MAP3K5 (BioGRID) [PMID 28205554]; MDM2 (BioGRID) [PMID 28205554]; MDM4 (BioGRID) [PMID 28205554]; MET (BioGRID) [PMID 28205554]; MYC (BioGRID) [PMID 28205554]; NF2 (BioGRID) [PMID 28205554]; NFIC (BioGRID) [PMID 28205554].
GLIS2 interacts with NME7 (IntAct/BioGRID) [PMID 32296183]; NSD3 (BioGRID) [PMID 28205554]; OIP5 (IntAct/BioGRID) [PMID 32296183]; PDP2 (BioGRID) [PMID 33961781]; PIK3CA (BioGRID) [PMID 28205554]; PLEKHB1 (IntAct/BioGRID) [PMID 32296183]; PLEKHB2 (IntAct/BioGRID) [PMID 32296183]; PML (BioGRID) [PMID 24500717]; POU6F2 (IntAct/BioGRID) [PMID 32296183]; PRKAR1B (IntAct/BioGRID) [PMID 32296183]; PRR20A (BioGRID) [PMID 32296183]; PRR20B (BioGRID) [PMID 32296183]; PRR20C (BioGRID) [PMID 32296183]; PRR20D (IntAct/BioGRID) [PMID 32296183]; PRR20E (BioGRID) [PMID 32296183]; RAF1 (BioGRID) [PMID 28205554]; RASSF1 (BioGRID) [PMID 28205554]; RBFOX2 (IntAct/BioGRID/HPRD) [PMID 17289029]; RBM11 (IntAct/BioGRID) [PMID 32296183]; RBPMS (IntAct/BioGRID) [PMID 32296183]; SHOX (IntAct/BioGRID) [PMID 32296183]; SOX3 (BioGRID) [PMID 28205554]; SPECC1L (IntAct/BioGRID) [PMID 17289029]; STK11 (BioGRID) [PMID 28205554]; TEAD2 (BioGRID) [PMID 28205554].
GLIS2 interacts with TENT5A (BioGRID) [PMID 32296183]; TERT (BioGRID) [PMID 28205554]; TLE5 (IntAct/BioGRID) [PMID 32296183]; TRIM25 (BioGRID) [PMID 29117863]; TRIM32 (BioGRID) [PMID 24500717]; TSC1 (IntAct/BioGRID) [PMID 32296183]; TUBB (HPRD) [PMID 17289029]; TUBB7P (BioGRID) [PMID 33961781]; TWIST2 (IntAct/BioGRID) [PMID 32296183]; U2AF2 (IntAct/BioGRID/HPRD) [PMID 17289029]; USO1 (BioGRID) [PMID 33961781]; VAC14 (IntAct/BioGRID) [PMID 32296183]; VBP1 (IntAct/BioGRID) [PMID 32296183]; VENTX (IntAct/BioGRID) [PMID 32296183]; WDR47 (BioGRID) [PMID 33961781]; WNK1 (IntAct/BioGRID/HPRD) [PMID 17289029]; WT1 (BioGRID) [PMID 28205554]; WWOX (IntAct/BioGRID) [PMID 32296183]; XAB2 (IntAct/BioGRID/HPRD) [PMID 17289029]; ZRANB1 (IntAct/BioGRID) [PMID 32296183].
GLIS2 is in a complex with CTNNB1 (CORUM) [PMID 17289029]; CTNND1 (CORUM) [PMID 17344476]; TRIM32 (CORUM) [PMID 24500717].